Gene-disease associations from all sources, text mining included, DisGeNET
Organism: Homo sapiens

Follicular atrophoderma and basal cell epitheliomata: ACTRT1, GLI1
Follicular bronchiolitis: IL2RA, ISG20, TRBV20OR9-2
Follicular carcinoma, clear cell: TP53
Follicular carcinoma, widely invasive: CEACAM5, NUPR1
Follicular cyst: SCARB1, AMH, CSF2, TIMP2
Follicular ichthyosis: MBTPS2
Follicular keratosis: KRT16
Follicular mycosis fungoides: TRBV20OR9-2, CDR3
Follicular non-Hodgkin's lymphoma, large cell: BCL2, BCL6
Follicular non-Hodgkin's lymphoma, small cleaved cell: CYP4V2
Follicular occlusion triad - hidradenitis, acne conglobata, dissecting cellulitis of scalp: GJB2
Folliculitis decalvans: IL1B
Folliculosebaceous cystic hamartoma: ADGRV1
Food Poisoning: HP
Food allergy in children: NPSR1
Food allergy in infants: SPINK5
Food aversion: GCG, MET, SLC7A2, GIT2, TRPV5
Food hoarding: AGRP, NPY, XDH, NPVF
Food poisoning caused by Vibrio parahaemolyticus: SOD2
Foodborne Disease: HP
Foot Drop: MYH7, NEB, TYMS
Foot osteomyelitis: RAB7A, SPTLC1, CCT5, CRP, ACR
Foot pain: MFN2
Foot tapping: FRAXE
Fordyce's disease: MRC1
Forearm reduction defects: RPL26, RECQL4
Forearm undergrowth: SHOX, DONSON
Forebrain Defects: TDGF1, LRRC2, PTPN11, TBCC
Forehead hyperpigmentation: SEC23A
Foreign body giant cell granuloma: APCS, SLC16A1, MCAT, MCPH1
Formication: INS, PMP22
Forney Robinson Pascoe syndrome: MAP3K7
Foster-Kennedy Syndrome: PAX6
Fournier Gangrene: SLC5A2, POMC, SLC9A6
Foveal Hypoplasia and Anterior Segment Dysgenesis: SLC38A8
Foveal Hypoplasia, Isolated: PAX6, SLC38A8
Foveal atrophy: PLXNA2, ABCA4
Foveal hyperpigmentation: CTNNA1, RAB28, SLC38A8
Foveal hypopigmentation: APOE, CFHR1, CFHR3, HMCN1
Foveal photoreceptor outer segment loss on macular OCT: GUCA1A, GUCY2D, PRPH2
